Organism: Homo sapiens
Source: ChEA3 tissue library, other lower GI
Content: genes co-expressed with the factor in samples of this tissue

Co-expressed genes (300):
ZNRD2, MECR, VKORC1, B9D2, DPM3, MRPL20, GPS1, URM1, TADA3, TMEM208, PSMB6, GET3, NPRL3, MRPS18B, TXNL4A, PSMB7, TMEM179B, ELOB, DDA1, CCDC107, TIMM22, NAT14, KDELR1, BLOC1S3, SSR4,
POLR2L, PRPF6, SRP14, SGF29, ACOT8, RUVBL1, NDUFA13, HIGD2A, MRPL51, DDX24, NSUN5, TOMM7, CUTA, ALG3, NMRAL1, SPAG7, ATOX1, B3GALT6, PRKRIP1, SNRPD2, RABAC1, NDUFA11, NHP2, TMEM223, RNASEK,
H2AJ, UQCC4, NDUFB8, PSMC3, BACC1, PARK7, CHID1, MRPL40, MLST8, RNF181, ZNHIT1, SSR2, PIGT, RPS28, RBX1, AIMP2, COPS9, SCNM1, JOSD2, TIMM13, MRPS12, MRPL53, GPR137, MRPL27, LIN37,
UQCR11, CNPY3, NDUFB2, COMMD1, TRAPPC1, MRPL28, MANBAL, ATP6V1F, TRMT112, TIMM8B, COX6C, BCKDK, PFDN5, NDUFAF2, TIMM17B, COXFA4, MAN1B1, PTPMT1, TCEAL4, ATP5MF, CLTA, COPS6, B4GALT2, CSNK2B, NAA38,
AKT1S1, RBM42, COPE, ATP5MC2, NEDD8, YIPF2, RPS29, YIPF3, B4GALT7, TOMM6, NDUFB7, POLR2F, UBXN6, SLC25A11, TMEM18, NDUFAF3, ABHD14A, NDUFS5, MED19, NDUFB11, SLC19A1, PPP1R7, POLR2E, RFNG, ZMAT5,
CCDC124, LMF1, TMSB4XP4, VEGFB, PPDPF, TXN2, SNU13, BLOC1S1, CREB3, BANF1, HSD17B10, ERGIC3, SNRPB, KRTCAP2, DOLK, MRTO4, SH3BGRL3, HSPB1, ERCC1, COX6B1, RNH1, S100A13, RPL36, COMMD5, PHPT1,
LMAN2, RAMP2, FAU, SNRPA, SNRPC, BUD31, SELENOH, POLR2J, OST4, LAMTOR2, MICOS13, RPL37, FAM32A, UQCR10, DPP7, GPR108, PTRHD1, DRAP1, PNKD, UBA52, RHBDD3, DYNLRB1, NDUFA3, SART1, NKIRAS2,
RNASEK-C17orf49, PRDX4, LAMTOR1, MRPS11, NFIC, SIL1, TMEM115, APRT, METTL26, FIS1, SPCS1, ZNF511, RPL38, PSMA7, SELENOW, DNTTIP1, LMF2, COMMD4, METRN, FSAF1, CHCHD1, ARL2, TSSC4, HAX1, FIBP,
NDUFA6, NOC2L, LSM7, CRYAB, ESS2, LSM2, COX14, PTPN23, LAMTOR4, HINT1, WDR83OS, NDUFA1, ARMC6, DYRK1B, ANAPC11, TMEM11, PSMB5, ELOF1, MPG, TBL3, PET100, NME1, NDUFC2-KCTD14, SNRPD3, CIAO2B,
AGTRAP, BTF3, MRPS21, EIF3CL, NAGK, EIF3G, MRPL54, RELA, GABARAP, FMC1, PTPA, DNAJC17, CD99, SAP18, IFT43, PLEKHF1, DRG1, BORCS6, DDX49, C11orf98, C19orf53, TCEAL9, TBCB, S100A11, ATP5MJ,
UXT, DYNLL1, SNAPC2, NBDY, CCDC51, HPS6, STOML2, S1PR2, RTL8A, DNAJB12, RPL26L1, EMC4, SERF1B, AP2S1, BOLA2, NUDC, COX7A2, SNX21, SCAMP4, ARF5, MRPS15, DMAC1, TMEM219, TCEAL3, PRMT2,
NUDT16L1, PIN4, ROMO1, DGUOK, MRPL38, HCFC1R1, HS1BP3, COX8A, RPS15, P3H4, CSTB, HARS1, SNRPD1, SCAND1, TMUB2, ATP5MC1, MAP1S, HM13, CINP, SDR39U1, COX7C, YIF1A, PMVK, BAD, UQCC2

Transcription factor: ZNF497 (zinc finger protein 497)
